RGS13 (Homo sapiens): relations recorded in curated interaction databases

RGS13 interacts with APOL6 (IntAct/BioGRID) [PMID 32296183]; CCDC140 (IntAct/BioGRID) [PMID 28514442, 33961781]; CFTR (IntAct) [PMID 35156780]; CIAO1 (IntAct/BioGRID) [PMID 28514442, 33961781]; CREB1 (BioGRID) [PMID 20974683]; GNA11 (BioGRID) [PMID 12193720]; GNAI2 (BioGRID) [PMID 12193720]; GNAQ (HPRD) [PMID 11875076]; LIN9 (IntAct/BioGRID) [PMID 28514442, 33961781]; MTDH (BioGRID) [PMID 22199357]; PRKACA (BioGRID) [PMID 20974683]; PRKN (BioGRID) [PMID 35256949]; SLAMF1 (IntAct/BioGRID) [PMID 28514442, 33961781]; SRRT (IntAct/BioGRID) [PMID 28514442].